COMT
Homo sapiens, Harmonizome dataset Pathway Commons Protein-Protein Interactions

catechol-O-methyltransferase. Catechol-O-methyltransferase catalyzes the transfer of a methyl group from S-adenosylmethionine to catecholamines, including the neurotransmitters dopamine, epinephrine, and norepinephrine. This O-methylation results in one of the major degradative pathways of the catecholamine transmitters. In addition to its role in the metabolism of endogenous substances, COMT is important in the metabolism of catechol drugs used in the treatment of hypertension, asthma, and Parkinson disease. COMT is found in two forms in tissues, a soluble form (S-COMT) and a membrane-bound form (MB-COMT). The differences between S-COMT and MB-COMT reside within the N-termini. Several transcript variants are formed through the use of alternative translation initiation sites and promoters. [provided by RefSeq, Sep 2008] (NCBI Entrez Gene Database, 1312)

Link: http://www.ncbi.nlm.nih.gov/gene/1312
Set type: interacting protein
Association: protein-protein associations from low-throughput or high-throughput protein-protein interaction data
Measurement: association by data aggregation

Genes (608):
AARS1, ABCB10, ABCD3, ABCF1, ACACA, ACBD5, ACE, ACLY, ACOT13, ACSL1, ACSL3, ACSL4, ACTBL2, ACTN4, ACTR3, AFDN, AFG3L2, AGPS, AHNAK, AIFM1, AIMP2, AKAP8L, AKR1C1, ALDH1B1, ALDH3A2,
ALDOA, ALYREF, ANKHD1, ANP32B, ANXA1, ANXA2, AP2A1, AP2A2, AP2B1, AP2M1, APMAP, APOBEC3C, ARF6, ARFGEF1, ARFGEF2, ARHGEF1, ARL2, ARL8B, ARPC3, ARPC4, ATAD3A, ATAD3B, ATP1A1, ATP1B3, ATP2A2,
ATP2B4, ATP5F1A, ATP5F1B, ATP5F1C, ATP5PB, ATP5PO, ATP6V1B2, ATR, AUP1, B3GNT1, BAG2, BAG6, BCAP31, BMP2K, BROX, BZW2, C1QBP, CACYBP, CAD, CAND1, CANX, CAP1, CAPRIN1, CAPZA1, CAPZB,
CBX3, CCDC47, CCNC, CCT2, CCT4, CCT5, CDK19, CELF2, CEP170, CERS1, CFL1, CIP2A, CKAP5, CLCC1, CLIC2, CLIC5, CLNS1A, CLPB, CLPTM1, CLPX, CLTB, CLTC, CNN2, CNOT1, COPA,
COPB1, COPB2, COPE, CORO1B, CORO1C, CPNE1, CPSF6, CPSF7, CSNK2A1, CSNK2B, CSTF1, CYB5R3, CYP51A1, DAB2, DCAF1, DCAF11, DDA1, DDB1, DDOST, DDX1, DDX18, DDX20, DDX47, DDX6, DHCR7,
DHRS7, DHRS7B, DHX15, DHX30, DIAPH1, DIMT1, DLD, DNAJA1, DNAJA2, DNAJB1, DNAJB12, DPM1, DPY19L1, DPY19L3, DYNC1H1, DYNC1I2, DYNC1LI1, DYNC1LI2, ECPAS, EEF1B2, EEF2, EFTUD2, EIF2S3, EIF3B, EIF3F,
EIF3K, EIF4A1, EIF4H, EIF5, EIF5B, ELAVL1, EMD, EMG1, ENO1, EPB41, EPHX1, EPN1, EPS15, ERLIN2, ESYT1, ESYT2, FAF2, FANCD2, FAR1, FARSB, FAU, FBXO6, FDFT1, FEN1, FERMT3,
FLNA, FLNB, FLOT1, FLOT2, FN1, FSCN1, FUS, G6PD, GALE, GAR1, GART, GCN1, GDI2, GDPD1, GLRX3, GLUD1, GMPS, GNAI3, GNPAT, GOLGA2, GOLPH3, GPAT4, GSTK1, GSTO1, GTPBP4,
H1-5, H2AC1, H2AZ2, H2BC11, H2BC12L, HACD3, HADHA, HAT1, HAX1, HDAC1, HEATR1, HECTD1, HLA-C, HM13, HMGA1, HMGB1, HMGB2, HNRNPDL, HNRNPF, HNRNPH2, HNRNPK, HSD17B12, HSPA1B, HSPA5, HSPA8,
HSPD1, HSPG2, HUWE1, IDI1, IGF2BP3, IGF2R, ILF3, ILK, IMPDH2, IPO4, IPO5, IPO7, IPO8, IQGAP1, ITGA4, ITGA5, ITGAV, ITGB1, KANK2, KARS1, KIDINS220, KLHDC2, KPNA2, KPNB1, KRT1,
KRT10, KRT18, KRT2, KRT31, KRT5, LASP1, LCP1, LDHA, LDHB, LETM1, LGALS1, LITAF, LMAN2, LMBR1, LPCAT1, LRBA, LRPPRC, LRRC59, LSM12, MACF1, MAP4, MAPRE1, MATR3, MCC, MCM2,
MCM3, MCM6, MDH2, MDN1, MED12, MED13, MED13L, MED14, MED15, MED16, MED17, MED20, MED23, MED24, MED25, MED26, MED27, MED29, MED4, MED8, MED9, MOGS, MON2, MPP1, MRPL13,
MRPS23, MRPS28, MRPS34, MRPS6, MRTO4, MSN, MTCH2, MTDH, MTX1, MYH10, MYH9, MYL12B, MYL4, MYL6, NAA15, NACA, NAPA, NAPG, NARS1, NAT10, NCBP1, NCLN, NDUFA2, NDUFA5, NDUFA9,
NDUFS2, NDUFS3, NDUFS8, NDUFV2, NECAP2, NEDD4L, NHP2, NIPSNAP1, NLRX1, NOMO1, NOP58, NPM1, NSDHL, NUCLEOLIN, NUP155, NUP205, NUP210, NUP93, OLA1, OSBPL8, PA2G4, PAFAH1B2, PAICS, PCNA, PDAP1,
PDCD10, PDCD5, PDHB, PDIA6, PDLIM5, PELP1, PFKL, PFKP, PGAM5, PGK1, PGRMC1, PGRMC2, PHB1, PHGDH, PI4KA, PICALM, PIKFYVE, PKM, POLR1C, POLR2A, POLR2B, POLR2C, PPID, PPP1CA, PPP2CA,
PPP2R1A, PPP6C, PPT1, PRDX3, PRDX6, PRKAR2A, PRKCB, PRKDC, PRMT1, PRMT5, PRPF19, PRPF4, PRPS2, PSMA2, PSMA5, PSMA6, PSMB1, PSMB2, PSMB3, PSMB5, PSMC6, PSMD11, PSMD13, PSMG1, PSMG2,
PTGES2, PTGES3, PTOV1, PTPN1, PUF60, PYCR2, QARS, QKI, RAB10, RAB11A, RAB11B, RAB14, RAB2A, RAB35, RAB4A, RAB5B, RAB5C, RAB6A, RAB7A, RAB8A, RAC1, RAD23B, RAE1, RAI14, RALY,
RAP1B, RAP2B, RBBP4, RBBP7, RBM12, RCC1, RCC2, RDH11, RDH13, RFC3, RGS2, RNF2, RNH1, RPA1, RPA2, RPL10A, RPL12, RPL13A, RPL14, RPL15, RPL21, RPL23A, RPL24, RPL27A, RPL28,
RPL29, RPL3, RPL31, RPL35, RPL36, RPL4, RPL5, RPL6, RPL7, RPL8, RPLP2, RPN1, RPS10, RPS15, RPS16, RPS23, RPS24, RPS25, RPS26, RPS7, RSU1, RTCB, RTN4, RTRAF, RUVBL1,
RUVBL2, SACM1L, SAR1A, SCAMP3, SCCPDH, SCFD1, SCO2, SCRIB, SEC22B, SEC23B, SEC24C, SEC61A1, SEC61B, SEPTIN2, SEPTIN9, SET, SF1, SF3A3, SF3B1, SIPA1, SLC25A1, SLC25A3, SLC25A5, SLC3A2, SLC7A5,
SMAP2, SMC1A, SMC3, SMCHD1, SNAP23, SND1, SNRNP70, SNRPA, SNRPB, SNRPD3, SNRPE, SNU13, SPAG5, SPTBN1, SPTLC1, SPTLC2, SRI, SRP14, SRP68, SRP72, SRPRB, SRSF1, SRSF3, SRSF9, SSB,
SSBP1, ST13, STIP1, STOM, STON2, STT3A, STT3B, STX4, STXBP3, SUB1, SUCLA2, SUPT5H, SYNCRIP, TARS1, TBC1D15, TBCD, TFAM, TFRC, TGM2, TIMM50, TK1, TKT, TLN1, TM9SF4, TMED9,
TMEM11, TMEM160, TMEM161A, TMX1, TNPO1, TOMM70, TOR1AIP1, TPM3, TPR, TRAFD1, TRAP1, TRIM28, TRIP13, TTC9C, TTI1, TTLL12, TUBA1B, TUBA1C, TUBB4B, TUBB6, TUFM, U2AF1, UBC, UBE2L3, UBE2M,
UBE2N, UBE3C, UNC45A, USP15, USP39, VAC14, VAPA, VASP, VAT1, VCL, VCP, VKORC1, VPS26A, VPS28, VPS35, WRNIP1, XPO1, XPO5, XRCC5, XRCC6, XRN2, YBX1, YES1, YME1L1, YTHDF2,
YWHAB, YWHAE, YWHAG, YWHAH, YWHAQ, YWHAZ, ZW10, ZYX
